# GLYBURIDE

Organism: Homo sapiens
Source: Harmonizome dataset DGIdb Drug Targets 2026
Set type: drug
Association: protein-drug associations by data aggregation and curation
Measurement: association by data aggregation

An N-sulfonylurea that is acetohexamide in which the acetyl group is replaced by a 2-(5-chloro-2-methoxybenzamido)ethyl group. (Chemical Entities of Biological Interest Ontology, CHEBI_5441)

Genes (27):
FMO2, SPINK5, CHST13, CYP51A1, SCNN1B, UGT2B15, ABCB11, ABCC5, NOS1AP, AQP1, ABCC8, KCNJ8, KCNJ1, KCNJ11, G6PD, BDKRB2, SLCO2B1, IL2, SLC2A4, CFTR, PPARG, MAPK1, ESR1, CYP2C9, CYP2C19,
CYP2D6, CYP3A4

Link: https://dgidb.org/results?searchType=drug&searchTerms=GLYBURIDE
